# Heavy Drinking

Organism: Homo sapiens
Source: Harmonizome dataset DisGeNET Gene-Disease Associations
Set type: disease
Association: gene-disease associations curated from genetic association studies
Measurement: genetic association by data aggregation from genome-wide association and other genetic association studies

Genes (52):
CHRNA6 DDX53 ADH1B PDYN GGTLC1 OPRM1 STIP1 DNAJC5 ALLC ERBB2 GPT IFIT3 PER1 SLC6A4 MTHFR DRD4 LOC102724197 POMC AKR1A1 ADH1C ADRB2 NOP53 GATA4 CALM1 SQSTM1
AGRP EGR1 GHRL CHRNA4 TNFRSF1A ARTN ARHGEF5 CALM3 HFE CAV1 GRIK1 ALDH2 REL CD14 CRHR1 FLII FKBP5 LINC02210-CRHR1 IL6 CALM2 APOE DRD2 ANKK1 SMS PON1
AMD1 HTR3A

Link: https://www.disgenet.org/browser/0/1/0/C0687132
